Compound: SB-698596-AC
Species: Homo sapiens
Database: DSigDB
Evidence: kinase inhibitor profiling, GSK panel

Targets (2):
- GSK3A (glycogen synthase kinase 3 alpha): 11.16% of control activity at 0.1uM; 6.06% of control activity at 1uM
- GSK3B (glycogen synthase kinase 3 beta): 14.96% of control activity at 0.1uM; 5.59% of control activity at 1uM
